Phenotype: normal single-stranded DNA binding
Species: Schizosaccharomyces pombe
Database: PomBase single-locus phenotype annotations
Description: A molecular function phenotype in which occurrence of single-stranded DNA binding by a gene product is normal (i.e. indistinguishable from wild type). The relevant gene product may be encoded by the mutated gene, or by a different gene.
Identifier: FYPO:0004384
Synonyms: normal ssDNA binding
Parent terms: is a normal DNA binding

Genes whose perturbation gives this phenotype (1):
- cdc23 (MCM-associated protein Mcm10): cdc23-CD1 (partial_amino_acid_deletion, Not assayed or wild type, Other) PMID:14766746
